Organism: Nakaseomyces glabratus CBS 138
Source: Gene Ontology annotations
Aspect: molecular function
Evidence codes: IEA electronic annotation

Genes annotated directly (1):
- CAGL0J09526g: enables, IEA

GO term: 3' overhang single-stranded DNA endonuclease activity
Catalysis of the hydrolysis of ester linkages within 3' overhang single-stranded deoxyribonucleic acid by creating internal breaks.
Identifier: GO:1990599
Synonyms: 3' overhang single-stranded DNA endodeoxyribonuclease activity
Parent terms: is a single-stranded DNA endonuclease activity
